# hormone activity

Organism: Xenopus laevis
Source: Gene Ontology annotations
Aspect: molecular function
Evidence codes: IEA electronic annotation; ISS sequence or structural similarity

The action characteristic of a hormone, any substance formed in very small amounts in one specialized organ or group of cells and carried (sometimes in the bloodstream) to another organ or group of cells in the same organism, upon which it has a specific regulatory action. The term was originally applied to agents with a stimulatory physiological action in vertebrate animals (as opposed to a chalone, which has a depressant action). Usage is now extended to regulatory compounds in lower animals and plants, and to synthetic substances having comparable effects; all bind receptors and trigger some biological process.

Genes annotated directly (2):
- bglap.S (bone gamma-carboxyglutamate protein S homeolog): enables, ISS
- metrnl.L (meteorin, glial cell differentiation regulator-like L homeolog): enables, ISS

Genes annotated directly: enables, IEA (85):
- gcg.L (glucagon L homeolog)
- fshb.S (follicle stimulating hormone subunit beta S homeolog)
- adcyap1.S (adenylate cyclase activating polypeptide 1 (pituitary) S homeolog)
- lep.S (leptin S homeolog)
- insl3.S (insulin like 3 S homeolog)
- inhbb.L (inhibin subunit beta B L homeolog)
- crh.L (corticotropin releasing hormone L homeolog)
- pomc.L (proopiomelanocortin L homeolog)
- stc1.L (stanniocalcin 1 L homeolog)
- adm.L (adrenomedullin L homeolog)
- ins.L (insulin L homeolog)
- nppc.L (natriuretic peptide C L homeolog)
- inhba.L (inhibin subunit beta A L homeolog)
- pomc.S (proopiomelanocortin S homeolog)
- rln3.S (relaxin 3 S homeolog)
- adm2.L (adrenomedullin 2 L homeolog)
- iappl.S (islet amyloid polypeptide like S homeolog)
- apln.S (apelin S homeolog)
- rflb.L (relaxin family locus B L homeolog)
- cck.L (cholecystokinin L homeolog)
- cga.L (glycoprotein hormones, alpha polypeptide L homeolog)
- ins.S (insulin S homeolog)
- pthlh.L (parathyroid hormone-like hormone L homeolog)
- xt6l.S (XT-6 like precursor S homeolog)
- thpo.L (thrombopoietin L homeolog)
- fshb.L (follicle stimulating hormone subunit beta L homeolog)
- pyy.S (peptide YY S homeolog)
- prl.L (prolactin, gene 1 L homeolog)
- cga.S (glycoprotein hormones, alpha polypeptide S homeolog)
- stc2.S (stanniocalcin 2 S homeolog)
- igf3.L (insulin-like growth factor 3 L homeolog)
- lhb.L (luteinizing hormone subunit beta L homeolog)
- lep.L (leptin L homeolog)
- nppa.L (natriuretic peptide A L homeolog)
- rln3.L (relaxin 3 L homeolog)
- adm.S (adrenomedullin S homeolog)
- tshb.L (thyroid stimulating hormone beta L homeolog)
- insl3.L (insulin like 3 L homeolog)
- inhbc.L (inhibin subunit beta C L homeolog)
- vip.S (vasoactive intestinal peptide S homeolog)
- pthlh.S (parathyroid hormone-like hormone S homeolog)
- xt6l.L (XT-6 like precursor L homeolog)
- epo.L (erythropoietin L homeolog)
- igf2.L (insulin like growth factor 2 L homeolog)
- prl.2.S (prolactin, gene 2 S homeolog)
- insl5.S (insulin like 5 S homeolog)
- npy.L (neuropeptide Y L homeolog)
- inhbc.S (inhibin subunit beta C S homeolog)
- inhbc.2.L (inhibin, beta C, gene 2 L homeolog)
- gnrh2.L (gonadotropin releasing hormone 2 L homeolog)
- cck.S (cholecystokinin S homeolog)
- epo.S (erythropoietin S homeolog)
- retn.2.L (resistin, gene 2 L homeolog)
- gpha2.L (glycoprotein hormone alpha 2 L homeolog)
- adm2.S (adrenomedullin 2 S homeolog)
- nppa.S (natriuretic peptide A S homeolog)
- gal.2.L (galanin prepropeptide, gene 2 L homeolog)
- tshb.S (thyroid stimulating hormone beta S homeolog)
- npy.S (neuropeptide Y S homeolog)
- nppc.S (natriuretic peptide C S homeolog)
- ucn3.S (urocortin 3 S homeolog)
- insl5.L (insulin like 5 L homeolog)
- sst.L (somatostatin, gene 1 L homeolog)
- gip.L (gastric inhibitory polypeptide L homeolog)
- gnrh1.L (gonadotropin releasing hormone 1 L homeolog)
- ghrh.L (growth hormone releasing hormone L homeolog)
- sst.S (somatostatin, gene 1 S homeolog)
- rflb.S (relaxin family locus B S homeolog)
- crh.S (corticotropin releasing hormone S homeolog)
- ucn3.L (urocortin 3 L homeolog)
- gh2.S (growth hormone 2 S homeolog)
- adcyap1.L (adenylate cyclase activating polypeptide 1 (pituitary) L homeolog)
- igf1.L (insulin like growth factor 1 L homeolog)
- prl.S (prolactin, gene 1 S homeolog)
- ucn1.L (urocortin 1 L homeolog)
- stc2.L (stanniocalcin 2 L homeolog)
- gip.S (gastric inhibitory polypeptide S homeolog)
- nppb.S (natriuretic peptide B S homeolog)
- gphb5.L (glycoprotein hormone beta 5 L homeolog)
- igf2.S (insulin like growth factor 2 S homeolog)
- inhba.S (inhibin subunit beta A S homeolog)
- thpo.S (thrombopoietin S homeolog)
- nppb.L (natriuretic peptide B L homeolog)
- stc1.S (stanniocalcin 1 S homeolog)
- vip.L (vasoactive intestinal peptide L homeolog)

Further genes annotated to more specific terms (16):
avp.L, avp.S, cartpt.L, cartptl.L, cartptl.S, MGC145330.L, MGC145330.S, nts.L, nts.S, oxt.L, oxt.S, pmch.S, spx.L, trh.L, trh.S, vgf.L

Identifier: GO:0005179
Parent terms: is a receptor ligand activity
Child terms with annotated genes: gonadotropin hormone-releasing hormone activity (1); neuropeptide hormone activity (21); thyrotropin-releasing hormone activity (2); melanin-concentrating hormone activity (1)
